# oligopeptide transmembrane transport

Organism: Rattus norvegicus
Source: Gene Ontology annotations
Aspect: biological process
Evidence codes: IEA electronic annotation

The process in which an oligopeptide is transported across a membrane. Oligopeptides are molecules that contain a small number (2 to 20) of amino-acid residues connected by peptide linkages.

Genes annotated directly (2):
- Abcb9 (ATP binding cassette subfamily B member 9): involved in, IEA
- Slco1b2 (solute carrier organic anion transporter family member 1B2): involved in, IEA

Further genes annotated to more specific terms (13):
Slc25a39, Abcc4, Abcc5, Slc7a11, Abcc1, Slc25a40, Mfsd1, Slc15a2, Gja1, Slc15a4, Slc15a3, Slc13a3, Slc15a1

Identifier: GO:0035672
Synonyms: oligopeptide membrane transport
Parent terms: is a oligopeptide transport; is a transmembrane transport
Child terms with annotated genes: dipeptide transmembrane transport (6); tripeptide transmembrane transport (9); oligopeptide import across plasma membrane (5)
